Organism: Homo sapiens
Source: miEAA, NPInter mature

microRNAs (152):
hsa-miR-101-3p, hsa-miR-103a-2-5p, hsa-miR-10a-3p, hsa-miR-10b-3p, hsa-miR-1180-3p, hsa-miR-1184, hsa-miR-1197, hsa-miR-1204, hsa-miR-1206, hsa-miR-1225-3p, hsa-miR-1229-3p, hsa-miR-125b-2-3p, hsa-miR-126-3p, hsa-miR-127-3p, hsa-miR-1272, hsa-miR-1279, hsa-miR-1283, hsa-miR-1285-3p, hsa-miR-1288-3p, hsa-miR-129-2-3p, hsa-miR-1297, hsa-miR-1299, hsa-miR-1304-5p, hsa-miR-1306-3p, hsa-miR-130a-3p,
hsa-miR-1321, hsa-miR-138-2-3p, hsa-miR-140-3p, hsa-miR-141-3p, hsa-miR-144-3p, hsa-miR-154-3p, hsa-miR-15a-3p, hsa-miR-16-1-3p, hsa-miR-181a-3p, hsa-miR-181b-5p, hsa-miR-181c-3p, hsa-miR-181d-5p, hsa-miR-188-3p, hsa-miR-18a-3p, hsa-miR-1911-3p, hsa-miR-193a-3p, hsa-miR-197-3p, hsa-miR-1972, hsa-miR-204-5p, hsa-miR-2052, hsa-miR-2053, hsa-miR-21-3p, hsa-miR-211-5p, hsa-miR-2110, hsa-miR-216a-3p,
hsa-miR-217-5p, hsa-miR-219a-2-3p, hsa-miR-22-3p, hsa-miR-223-3p, hsa-miR-224-3p, hsa-miR-2355-5p, hsa-miR-23a-3p, hsa-miR-23b-3p, hsa-miR-23c, hsa-miR-26a-1-3p, hsa-miR-26a-2-3p, hsa-miR-26b-3p, hsa-miR-299-3p, hsa-miR-300, hsa-miR-30a-3p, hsa-miR-30d-3p, hsa-miR-30e-3p, hsa-miR-31-3p, hsa-miR-3132, hsa-miR-3135a, hsa-miR-3142, hsa-miR-3145-3p, hsa-miR-3156-5p, hsa-miR-3161, hsa-miR-3184-5p,
hsa-miR-3185, hsa-miR-3188, hsa-miR-32-3p, hsa-miR-323a-3p, hsa-miR-323b-3p, hsa-miR-326, hsa-miR-330-3p, hsa-miR-331-3p, hsa-miR-338-3p, hsa-miR-339-3p, hsa-miR-33a-3p, hsa-miR-362-3p, hsa-miR-365a-3p, hsa-miR-367-3p, hsa-miR-374a-3p, hsa-miR-377-3p, hsa-miR-379-3p, hsa-miR-381-3p, hsa-miR-409-3p, hsa-miR-4262, hsa-miR-4265, hsa-miR-4267, hsa-miR-4269, hsa-miR-4271, hsa-miR-4274,
hsa-miR-4275, hsa-miR-4291, hsa-miR-4296, hsa-miR-4305, hsa-miR-4307, hsa-miR-4313, hsa-miR-4318, hsa-miR-4320, hsa-miR-4322, hsa-miR-450b-3p, hsa-miR-485-3p, hsa-miR-487a-3p, hsa-miR-490-3p, hsa-miR-491-3p, hsa-miR-492, hsa-miR-493-3p, hsa-miR-497-3p, hsa-miR-499a-3p, hsa-miR-508-3p, hsa-miR-511-5p, hsa-miR-512-3p, hsa-miR-539-5p, hsa-miR-541-3p, hsa-miR-543, hsa-miR-545-3p,
hsa-miR-548l, hsa-miR-548n, hsa-miR-558, hsa-miR-562, hsa-miR-568, hsa-miR-569, hsa-miR-576-3p, hsa-miR-577, hsa-miR-581, hsa-miR-591, hsa-miR-595, hsa-miR-599, hsa-miR-612, hsa-miR-634, hsa-miR-637, hsa-miR-641, hsa-miR-654-3p, hsa-miR-663b, hsa-miR-671-3p, hsa-miR-675-3p, hsa-miR-766-3p, hsa-miR-876-3p, hsa-miR-889-3p, hsa-miR-890, hsa-miR-92a-2-5p,
hsa-miR-935, hsa-miR-944

microRNA set: SLC25A4
